PPM1N (Homo sapiens): relations recorded in MSigDB transcription factor motif sets

PPM1N has its expression controlled by AR; CRX; EBF2; ESR1; LEF1; MAZ; PAX5; PPARA; SP1; TFCP2.